Gene list: Human rhinovirus A10 1C
Species: Homo sapiens
Database: Enrichr library Virus-Host PPI P-HIPSTer 2020
Set type: human proteins that interact, or are predicted to interact, with a virus or viral protein
Resource: http://phipster.org/

Genes (29):
VSTM2B ESR1 EP300 FN1 CFH BRCA1 FBLN7 CFHR1 SVEP1 CFHR2 GRB2 CSMD2 STAT1 STAT3 ICAM1 BAG3 C4BPB CFHR5 SRC CFHR4 NPM1 CSNK2A1 CFHR3 CSMD1 SELP
VCAM1 CD55 SUMO2 SRPX
